Organism: Homo sapiens
Source: DSigDB
Evidence: ChEMBL activity

Targets (1):
- DRD1 (dopamine receptor D1): Potency 14125.4 nM

Compound: Ro 25-6981
